Organism: Homo sapiens
Source: Enrichr library Rummagene signatures
Set type: gene sets mined from supplementary tables of open-access papers
Resource: https://rummagene.com/

Labelled up (716):
ABAT, ABCC5, ABCE1, ABI2, ABITRAM, ABR, ACO1, ACP4, ACSS2, ACTL7A, ACVR2A, ADAMTS1, ADAMTS12, ADAMTSL4, ADCY5, ADCY7, AGPAT4, AIFM3, AKAP9, AKIRIN2, AKR7A2, AKR7A3, AKR7L, ALDOB, ALKAL2,
ALOX12, ALX4, AMPD3, ANGPTL4, ANKH, ANKRD13C, AP4S1, ARC, ARHGAP31, ARID4A, ARL10, ARL6IP6, ARMH2, ART3, ASPNAT, ATAD5, ATG16L2, ATP1B2, ATP6V1G2, AVIL, BANF1, BAZ2A, BBC3, BCL2L11, BCOR,
BCORL1, BID, BLTP3A, BMP8A, BMP8B, BORA, BRAT1, BRD2, BTBD9, CA14, CAB39L, CABLES2, CACNA2D4, CALHM2, CALML4, CAMK2B, CAMK4, CAMSAP3, CAPN7, CASP8, CBX4, CC2D1B, CCDC125, CCDC17, CCNI,
CD151, CD160, CDAN1, CDC37L1, CDC42SE2, CDH17, CDHR5, CDKN3, CEP295, CEP57, CEP68, CERS5, CFAP119, CFAP36, CGGBP1, CHD2, CHD3, CHMP3, CHRDL2, CHRM5, CIROP, CKB, CLDN18, CLDN2, CLN5,
CLOCK, CNTN2, CNTRL, COA5, COCH, COL17A1, COLGALT2, COLQ, COMMD5, COPG2, COQ8A, COX15, COX20, COX7A1, CPEB2, CPM, CRACR2B, CRBN, CREBZF, CRHR2, CRLF3, CRNKL1, CSPP1, CSRP2, CTSH,
CTSZ, CUL7, CWC15, DAPP1, DARS2, DDX3X, DDX5, DENND11, DENND2B, DHODH, DHRS7, DIPK1A, DIPK1B, DIPK2B, DMTF1, DNAH1, DNAH14, DNAJA4, DNAJB13, DNAJC19, DNHD1, DNM1L, DYRK1A, EFNB1, EGLN1,
EIF2D, EIF4A2, ELK3, EME2, ENO4, ERO1B, ERP29, ERP44, ESRP2, EVA1B, EVI2A, F11R, FAAP100, FABP3, FADS1, FAM107A, FAM161B, FAM184B, FANCM, FAT2, FAXDC2, FBXL2, FBXO10, FBXO25, FCSK,
FEZ2, FGD5, FGF22, FHL2, FKBP3, FKBP9, FMNL2, FOXA1, FRMD4A, FSCN2, FSD2, FTCD, FUS, FXR2, FZD5, GADD45A, GADD45B, GALM, GALNT11, GALNT7, GCFC2, GCHFR, GCNT3, GCSAM, GDF11,
GEMIN5, GEMIN7, GGA3, GGCX, GLRA1, GLS, GLT8D1, GLUL, GLYR1, GNAT2, GNB4, GNG3, GOLM1, GPM6B, GPR161, GPR3, GRIN3A, GSDME, GSN, GSTO2, GTF3C3, GTPBP2, GTPBP4, GUCA1A, GUCA1ANB-GUCA1A,
GYS1, H2AX, HACD4, HACL2, HCFC1R1, HCFC2, HIGD1B, HIGD2A, HIGD2B, HMGCR, HNRNPH1, HNRNPH3, HOMER3, HOXA9, HSD3B7, HSF1, HSF2, HSPA1B, HSPA1L, HSPA4L, HSPB9, HYLS1, IAH1, ICA1, IDNK,
IER2, IFFO2, IGSF6, IHO1, IL16, IL31RA, IL7, IMMT, IMPG1, ING1, INTS10, INVS, IQSEC1, IRF3, IRF5, IRF7, IRX5, IST1, ITGB4, ITIH2, ITPRID1, ITSN1, JAM2, JAZF1, JSRP1,
JUNB, KAT5, KAT6A, KATNAL2, KCNAB1, KCNB1, KCNK7, KCNS1, KDM1B, KDM3A, KDM8, KIAA1614, KLHDC9, KLHL20, KLHL21, KLRG2, KMT2E, LAGE3, LDHAL6A, LDHAL6B, LDHD, LDLRAD4, LEAP2, LGR5, LIAS,
LILRA1, LILRA2, LILRA3, LILRA4, LILRA6, LILRB1, LILRB2, LILRB5, LONP1, LPL, LRFN4, LRIG1, LRRC41, LRRC43, LRRC7, LRRN4, LSM14B, LSMEM1, LYPLA2, MACROD1, MAFF, MAGI3, MAP3K13, MAP3K19, MAPK11,
MARCHF1, MARCHF3, MASP2, MAST2, MCC, MCRIP2, MCTP1, MED17, MED30, MEIOC, METTL21A, METTL23, MGRN1, MIER1, MILR1, MISFA, MIXL1, MLANA, MLH1, MLH3, MMS19, MPHOSPH8, MPIG6B, MPLKIP, MPND,
MPPE1, MROH1, MRPL39, MRPS14, MRPS22, MSH6, MTO1, MTRF1, MUC3A, MUC3B, MXD1, MXI1, MYH7B, MYLK3, MYO1H, MYRF, NAALAD2, NAP1L5, NAXE, NCBP2, NCBP2L, NCOA4, NCOR1, NDRG4, NDUFAF3,
NDUFB2, NEK4, NEK6, NEK8, NEU1, NFAT5, NFE2L2, NFE2L3, NFKBID, NFYB, NIF3L1, NIM1K, NIT2, NKG7, NKIRAS1, NME4, NME6, NNAT, NOCT, NRDC, NRG4, NSD3, NTN1, NUDT15, NUDT16L1,
NUMA1, NUTM2A, NUTM2B, NUTM2D, NUTM2E, NUTM2F, NUTM2G, NXF1, OARD1, ODAD4, OR5K1, OR5K2, OTUD4, P2RX2, PALS1, PAPPA, PAPSS2, PARD6G, PATL2, PAX6, PBLD, PBRM1, PCBD1, PCDH12, PCDHB11,
PCDHB12, PCYOX1, PDCD2, PDE12, PDE6C, PDE7A, PDE8B, PDGFA, PDSS1, PDZD2, PDZK1, PDZK1P1, PEX5L, PEX6, PFDN6, PFKFB3, PFKP, PGPEP1, PHYKPL, PIAS3, PKD1L3, PKN2, PLBD1, PLCE1, PLD6,
PLEKHO2, PLIN4, PLPP5, PLPPR3, PLXNC1, PMM2, PNP, PNPLA2, PNRC2, PODXL, POGK, POLR2A, POLR3F, POMT1, POU5F1, POU5F1B, PPOX, PPP1R15A, PPP1R17, PPP1R3B, PPP1R3E, PPP2R2D, PPP2R3A, PPP3R1, PPWD1,
PRDM4, PROC, PROCA1, PRR3, PSCA, PSMD6, PSTK, PTPN14, PXK, PYCARD, RAB23, RAB24, RAB26, RABEPK, RAD52, RAPH1, RARB, RARRES1, RASA1, RASD1, RASGEF1A, RASL10A, RBFOX3, RBM15B, RBM4B,
RBPMS, RDH13, REEP5, RELT, REV1, RFC4, RFPL1, RFPL2, RFPL3, RFPL4A, RFPL4AL1, RFTN2, RGMA, RGS20, RHOBTB1, RHOBTB2, RMDN1, RNF103-CHMP3, RNF141, RNF146, RNF151, RNF183, RNF19A, RNF24, RNF34,
RNF38, RNFT1, ROMO1, RPP38, RPRML, RPS6KL1, RS1, RUFY1, RUNDC3B, RXRB, SAFB2, SASS6, SCAND1, SCN5A, SCRG1, SDCBP, SEMA4D, SENP8, SERPINA10, SERPINB1, SERPINB9, SERTAD1, SETDB2, SFPQ, SFT2D3,
SFTPB, SGSM3, SGTB, SH2B3, SH3BP5, SH3D19, SIGLEC15, SIK2, SIRT5, SKI, SLC10A1, SLC11A1, SLC16A1, SLC18A2, SLC1A2, SLC23A1, SLC25A29, SLC25A32, SLC25A45, SLC26A3, SLC31A2, SLC35A1, SLC35D1, SLC43A2, SLC44A3,
SLC46A2, SLC47A1, SLC47A2, SLFNL1, SLIT1, SMAD9, SMARCC2, SMU1, SNAP23, SNX32, SON, SOWAHA, SOX15, SPACA9, SPAG1, SPDYE4, SPG11, SPHK2, SPON1, SPRTN, SPSB2, SRPRA, SRSF12, SRSF6, SRSF7,
SRSF9, ST3GAL2, ST6GALNAC2, STK25, STX17, STX1A, STX3, SULF2, SUPT7L, SURF1, SURF2, SUV39H2, SWT1, SYNM, SYT2, TACR1, TADA2B, TAPBPL, TASOR, TCF7, TCF7L1, TERF2, TERT, TFAP2E, THBS4,
THUMPD3, TINF2, TIPE2, TLCD1, TM7SF2, TMCO6, TMEM106A, TMEM126A, TMEM163, TMOD4, TNFRSF10A, TNFRSF10B, TNFRSF10C, TNFRSF10D, TNNC2, TOE1, TOR3A, TRADD, TRAF4, TRIM13, TRIM14, TRIM17, TRIM23, TRIM59, TRMT2A,
TRNAU1AP, TSC22D2, TSSK3, TSSK4, TSTD3P, TTC19, TTC24, TTC33, TTC39A, TUBB2A, TXLNG, TYMP, UBE2A, UBE2N, UBE2NL, UGP2, ULK4, UQCRQ, USH2A, USP35, USP44, USP8, UTP18, UTP20, VEGFA,
VGLL4, VIL1, VMAC, VPS13B, WDR19, WDR74, WNT16, WRAP73, XPA, XPO5, XYLT2, YARS2, YDJC, YY1, ZAR1, ZBTB37, ZBTB48, ZCCHC14, ZCCHC3, ZDHHC17, ZDHHC2, ZFHX2, ZFP36L1, ZKSCAN3, ZKSCAN4,
ZNF174, ZNF24, ZNF335, ZNF382, ZNF483, ZNF486, ZNF506, ZNF679, ZNF722, ZNF735, ZNF821, ZNF878, ZNHIT2, ZNRD2, ZRANB1, ZSCAN29

Set: PMC8109836-ppat.1009567.s011.xlsx-deseq2 ATRX Anti UP-GeneName
Study: PMC8109836
